Organism: Caenorhabditis elegans
Source: WormEnrichr library GO Biological Process 2018
Set type: genes annotated to a Gene Ontology biological process

Genes (14):
chc-1, sel-5, osm-7, mdt-29, dos-1, osm-11, bre-5, sel-7, bre-4, dos-3, tsp-21, sel-12, ego-2, hop-1

Set: positive regulation of Notch signaling pathway (GO:0045747)
